# positive regulation of Wnt signaling pathway

Organism: Homo sapiens
Source: Gene Ontology annotations
Aspect: biological process
Evidence codes: IBA biological aspect of ancestor; IDA direct assay; IEA electronic annotation; IGI genetic interaction; IMP mutant phenotype; ISS sequence or structural similarity; NAS non-traceable author statement

Any process that activates or increases the frequency, rate or extent of Wnt signal transduction.

Genes annotated directly (34):
- ATP6AP2 (ATPase H+ transporting accessory protein 2): involved in, IMP (has input WNT3A; has input WNT1) PMID:20093472; IBA; IEA
- ATP6V0C (ATPase H+ transporting V0 subunit c): involved in, IMP PMID:20093472
- ATP6V1C2 (ATPase H+ transporting V1 subunit C2): involved in, IMP PMID:20093472
- BMP2 (bone morphogenetic protein 2): involved in, ISS
- CCDC134 (coiled-coil domain containing 134): involved in, IDA PMID:39509507
- CDC73 (cell division cycle 73): involved in, IDA PMID:16630820
- CRBN (cereblon): involved in, IMP PMID:34489457; IBA
- CSNK2A1 (casein kinase 2 alpha 1): involved in, IMP PMID:12700239
- DACT1 (dishevelled binding antagonist of beta catenin 1): involved in, IDA PMID:21262972
- DEPDC1B (DEP domain containing 1B): involved in, IMP PMID:24971537; IBA
- DISC1 (DISC1 scaffold protein): involved in, IGI PMID:19303846; IEA
- FGFR2 (fibroblast growth factor receptor 2): involved in, ISS
- HHEX (hematopoietically expressed homeobox): involved in, ISS; IEA
- HSP90B1 (heat shock protein 90 beta family member 1): involved in, IDA PMID:23572575; IDA PMID:39509507
- KANK1 (KN motif and ankyrin repeat domains 1): involved in, IDA PMID:16968744
- LGR6 (leucine rich repeat containing G protein-coupled receptor 6): involved in, IDA PMID:22615920; IEA
- MACF1 (microtubule actin crosslinking factor 1): involved in, ISS
- PCDH11Y (protocadherin 11 Y-linked): involved in, IMP (occurs in sperm) PMID:28241900
- RSPO1 (R-spondin 1): involved in, IDA PMID:22575959; NAS PMID:24431302; NAS (occurs in extracellular region) PMID:24431302; IDA PMID:29769720
- RSPO2 (R-spondin 2): involved in, NAS (occurs in extracellular region) PMID:24431302; IDA PMID:29769720; IEA
- RSPO3 (R-spondin 3): involved in, NAS (occurs in extracellular region) PMID:24431302; IDA PMID:29769720
- RSPO4 (R-spondin 4): involved in, NAS (occurs in extracellular region) PMID:24431302; IDA PMID:29769720
- SALL1 (spalt like transcription factor 1): involved in, IDA PMID:15158448
- SFRP1 (secreted frizzled related protein 1): involved in, IDA PMID:10660608
- SKI (SKI proto-oncogene): involved in, NAS PMID:14583455
- SMARCA4 (SWI/SNF related BAF chromatin remodeling complex subunit ATPase 4): involved in, IMP PMID:19571879; IEA
- SPIN1 (spindlin 1): involved in, IDA PMID:24589551; IDA PMID:29061846
- SULF1 (sulfatase 1): involved in, IDA PMID:19520866; IBA
- SULF2 (sulfatase 2): involved in, IDA PMID:19520866; IBA
- TERT (telomerase reverse transcriptase): involved in, IGI with UniProtKB:O70372 PMID:19571879; IEA
- TLR2 (toll like receptor 2): involved in, IMP PMID:16601243
- TMEM132A (transmembrane protein 132A): involved in, IBA
- WLS (Wnt ligand secretion mediator): involved in, IMP PMID:16678095; IMP PMID:16678096
- ZRANB1 (zinc finger RANBP2-type containing 1): involved in, IMP PMID:18281465

Genes annotated directly: involved in, IEA (8):
- MESD (mesoderm development LRP chaperone)
- WNT3 (Wnt family member 3)
- LGR4 (leucine rich repeat containing G protein-coupled receptor 4)
- CSNK1E (casein kinase 1 epsilon)
- DIXDC1 (DIX domain containing 1)
- LGR5 (leucine rich repeat containing G protein-coupled receptor 5)
- ZEB2 (zinc finger E-box binding homeobox 2)
- CCN4 (cellular communication network factor 4)

Further genes annotated to more specific terms (101):
RNF146 PRDM15 MIR1260B MIR29B1 PPM1B NRARP TMEM198 CSNK1G2 TNKS FZD9 WDR48 TRPM4 ADNP PPM1N UBR5 GPC3 MIR26A1 PPP2R3A NKD1 WNT3A USP46 RUVBL1 EGF MIR145 VPS35
ZBED3 BAMBI SMAD3 RECK USP8 CSNK1G1 FAM53B DAB2 DKK2 SCEL SBNO1 SPIN4 USP34 EGFR MIR501 PLEKHA4 AMER1 ILK DAAM2 GID8 BIRC8 SEMA5A CSNK1D DDX3X VCP
GSKIP PPM1A MLLT3 LRRK2 NEK4 WNT5B LINC00115 SFRP4 GPC5 LRRK1 USP47 FRAT1 RPS12 LBX2 NRBP2 LYPD6 JUP TNKS2 UBE2B NFKB1 BMAL1 WNT5A SOX4 ADGRA2 CCAR2
TBL1X SFRP2 NRBP1 WNK1 TMEM9 RNF220 PTK7 CSNK1G3 CDH3 WNK3 DAPK3 POU5F1 TGFB1 DKK1 XIAP TBL1XR1 WDR20 MIR346 SMURF2 COL1A1 CAPRIN2 JRK MIR183 LINC00941 WNK2
PIN1

Identifier: GO:0030177
Synonyms: positive regulation of frizzled signaling pathway; positive regulation of frizzled signalling pathway; positive regulation of Wnt receptor signaling pathway; positive regulation of Wnt receptor signalling pathway; positive regulation of Wnt-activated signaling pathway; up regulation of frizzled signaling pathway
Parent terms: is a positive regulation of signal transduction; is a regulation of Wnt signaling pathway
Regulates: positively regulates Wnt signaling pathway
Child terms with annotated genes: positive regulation of canonical Wnt signaling pathway (111); positive regulation of non-canonical Wnt signaling pathway (12)
